# negative regulation of lyase activity

Organism: Homo sapiens
Source: Harmonizome dataset GO Biological Process Annotations 2023
Set type: biological process
Association: gene-biological process associations from curated gene annotations
Measurement: association by literature curation

Any process that stops or reduces the rate of lyase activity, the catalysis of the cleavage of C-C, C-O, C-N and other bonds by other means than by hydrolysis or oxidation, or conversely adding a group to a double bond. (Gene Ontology, GO_0051350)

Genes (14):
ADGRV1, AKAP5, CCR2, EDNRB, GABBR2, GNAI2, GNAI3, GRM2, GRM3, LTB4R2, MTRR, PALM, PHPT1, RD3

Link: http://amigo.geneontology.org/amigo/term/GO_0051350
